Drug targets in DrugBank (Homo sapiens), drug, status and target genes

Bentiromide (withdrawn): HPN
Benzylsulfonic acid (experimental): HPN, SOD2, CMA1
CRA_1144 (experimental): HPN, PRSS1
3H-pyrazolo[4,3-d]pyrimidin-7-ol (experimental): HPRT1
9-Deazaguanine (experimental): HPRT1
Mercaptopurine (approved): HPRT1, IMPDH1, PPAT
N,N'-DIMETHYL-N-(ACETYL)-N'-(7-NITROBENZ-2-OXA-1,3-DIAZOL-4-YL)ETHYLENEDIAMINE (experimental): HRAS
Ursolic acid (experimental): HRAS, HSD11B1, ELANE, PLA2G1B, PYGM, PTPN1
AZACYCLONOL (withdrawn): HRH1
Aceprometazine (experimental): HRH1
Acrivastine (approved): HRH1
Alcaftadine (approved): HRH1
Alimemazine (approved): HRH1
Antazoline (approved): HRH1
Azatadine (approved): HRH1
Bepotastine (approved): HRH1
Bilastine (approved): HRH1
Bromodiphenhydramine (approved): HRH1
Carbinoxamine (approved): HRH1
Cetirizine (approved): HRH1
Chlorcyclizine (approved): HRH1
Chloropyramine (experimental): HRH1
Clemastine (approved): HRH1
Clofedanol (approved, withdrawn): HRH1
Desloratadine (approved): HRH1
Dexbrompheniramine (approved): HRH1
Dexchlorpheniramine maleate (approved): HRH1
Dimenhydrinate (approved): HRH1
Emedastine (approved): HRH1
Fexofenadine (approved): HRH1
Isothipendyl (experimental): HRH1
LY-2624803 (status not stated): HRH1
Levocetirizine (approved): HRH1
Mepyramine (approved): HRH1
Mequitazine (experimental): HRH1
Methdilazine (approved): HRH1
Mizolastine (approved): HRH1
Oxatomide (approved): HRH1
Pemirolast (approved): HRH1
Phenindamine (approved): HRH1
